# Hemosiderin-laden macrophages in bronchoalveolar fluid

Organism: Homo sapiens
Source: Human Phenotype Ontology gene annotations

Hemosiderin-laden macrophages (HLM) in bronchoalveolar lavage (BAL) fluid were originally known as adiagnostic biomarker of alveolar hemorrhage, but have also been observed in idiopathic pulmonary fibrosis (IPF) with histopathological pattern of usual interstitial pneumonia (UIP).

Genes with this phenotype in their diseases (2):
- COPA (coat protein complex I subunit alpha): autoimmune interstitial lung disease-arthritis syndrome (OMIM:616414, 1/1)
- CAPNS1 (calpain small subunit 1): primary pulmonary hypertension 6 (OMIM:620777, 1/1)

Identifier: HP:0032979
Synonyms: Accumulation of hemosiderin laden alveolar macrophages; Siderophages in bronchoalveolar fluid
Parent terms: is a Abnormal alveolar macrophage morphology
